Cell type: Activated CD4+ T cell, Brain
Species: Homo sapiens
Database: CellMarker 2.0
Cell Ontology: CL:0001043
Papers: Multiplexed imaging of immune cells in staged multiple sclerosis lesions by mass cytometry. eLife 2019 (PMID 31368890)
Tissue: Brain
Condition: normal

Marker genes (5):
- Ki67: experiment (PMID 31368890)
- NFAT: experiment (PMID 31368890)
- CD4 (CD4 molecule): experiment (PMID 31368890)
- PTPRC (protein tyrosine phosphatase receptor type C): reported as CD45; experiment (PMID 31368890)
- CD3: experiment (PMID 31368890)
